Organism: Xenopus laevis
Source: Gene Ontology annotations
Aspect: biological process
Evidence codes: IMP mutant phenotype

Genes annotated directly (2):
- nodal1.L (nodal homolog 1 L homeolog): acts upstream of or within, IMP PMID:8582278
- nodal2.L (nodal homolog 2 L homeolog): acts upstream of or within, IMP PMID:8582278

GO term: axial mesoderm formation
The process that gives rise to the axial mesoderm. This process pertains to the initial formation of the structure from unspecified parts.
Identifier: GO:0048320
Parent terms: is a mesoderm formation; part of axial mesoderm morphogenesis
